Organism: Homo sapiens
Source: Harmonizome dataset TargetScan Predicted Conserved microRNA Targets
Set type: microRNA
Association: target gene-microRNA associations predicted using conserved miRNA seed sequences
Measurement: association by computational motif search

Genes (366):
AVPR1A, KCNMA1, MCAM, KLHL18, SHMT2, NSD3, COPG2, LCLAT1, PLA2R1, SUMO1, DCDC1, ARHGAP42, GFRA4, CYP3A43, PRDM6, FNDC9, RAVER2, SNRNP27, LRRN4, AK4, DCBLD2, CCDC14, PPM1M, RUSC1, MEAK7,
TIMM23, GCN1, GRM5, DDIT3, GUCY1B1, SYN1, TBX2, ZNF605, MYCL, AFF1, SMIM7, TMTC1, NAT10, PSEN1, SMYD4, FOXN1, FRMD5, SAMD9L, PTP4A2, DESI1, KPNB1, KIAA1671, SIX4, LINC01600, AAMP,
C15orf62, BLCAP, SENP5, EDA, CYP1B1, GPATCH8, CFAP73, FAM199X, SNAI1, TYW5, PTPN5, RAB3GAP1, CNTD1, VPS18, COPZ2, ANGPTL2, SPATS2, ZG16, TOMM40L, KATNIP, SMARCA5, LINC03122, VWA5A, WDR72, FAM234B,
NR2C2, NLGN1, PRDM5, BMP6, KIRREL1, PIPOX, OSR1, BCL2L2, CORO1C, IRF2, SLC5A3, MOB3B, FAM120C, CPEB1, ENTPD3, TGFB3, GLUD1, GAB2, BAHD1, AFAP1L1, EPHA10, GAL3ST3, PIM2, USB1, UBA6,
BUB3, FGF1, VPS26C, ABI2, RAP2A, UBE2F, KLHDC7A, GALNT6, RALGPS2, PALM, ATP1B2, USP24, AP3S2, FIGNL2, WDFY1, ARPIN-AP3S2, DIP2B, GLCE, PRKAG3, GGT7, RPL22, RCC1, CBX5, LURAP1, ELK1,
ANKFY1, TIMP3, CDH3, POU4F1, ATXN7L3B, DAPK2, METAP1, GRIPAP1, CLIP3, GAB1, RIPOR2, GLG1, SPOCK1, KDM5C, CASC3, EBF1, PDE1B, EMB, CXCR5, MAD2L1BP, GGCX, ARFIP2, ZNF280B, EDN3, NIBAN1,
CDC20B, MTCH2, ANO5, TMEM169, FLI1, NEUROG2, MTX3, BTG1, SYT11, GABBR2, CACNA1I, ITGB8, RAP2B, UNKL, OSBPL7, PHB1, DUSP7, CIAO1, CDH8, SH3TC2, ZNF576, JADE2, KLF15, KCNK10, PHLPP2,
SPNS2, ADAMTSL4, PPM1A, CDC42SE2, KREMEN1, ZBTB44, RTL8B, FMO2, SUSD5, TACC1, TIMM50, GRPEL2, PGAP2, TOMM5, RERE, SLC25A34, GDNF, SLC19A2, NECAP1, CUEDC2, CCNF, RGS6, MKLN1, ZBTB38, PPM1D,
WHRN, MICOS10, ITPKB, DNAJB2, RPS6KA1, MAPK8IP3, PBX1, GUCY1A2, FGF11, EYA4, RCOR1, TRNP1, MED1, UBAP2, MCC, EID1, TMEM106B, TMC5, SLC30A6, KCNS2, KLF1, INO80, AGO1, VTI1A, ZCCHC14,
GPR39, MRO, CRHR1, HTR2C, FAF2, RALGAPB, LIN7C, MOB3C, TUFT1, FAXC, FNDC4, FBXW7, LRRTM3, BLTP3A, TCF12, TSPYL2, OPCML, SBK1, DCHS1, TSR2, AP2B1, KLLN, RNF8, ACRBP, RNPEPL1,
RARG, R3HDM2, VPS39, BCAM, N4BP3, KCMF1, POLR3D, RTL5, TLN2, CHD5, NUFIP2, LRRC41, FNDC10, IGFBP4, FBXW11, SP1, CISD3, PRND, ICA1L, DPYSL5, NPTXR, SEC23IP, BPNT2, NAA50, SUDS3,
STX1B, ENAH, SPEF1, CDON, RORC, NCALD, DLGAP2, CSRNP3, MLEC, NPAS3, RPS6KA3, PHKG2, PROSER2, CSNK1G1, DCAF10, GPD2, KMT2D, DNAJC11, EHMT2, PHF21A, GAS7, PEAK1, ILDR2, SYNPO2, KIAA1210,
CNIH2, ADAM11, MAFG, FZD5, EFNB1, ZNF641, MLLT6, SZRD1, GIPC3, SERINC5, CD59, SRSF1, ZNF704, ADARB2, ABR, SYNGAP1, WSCD1, TADA2B, AGFG2, KCNA1, FBXO41, CDC25A, TTBK1, SOCS7, DLG3,
C1orf21, PRELP, RNF157, CAVIN1, GLIS2, MMP24, DUSP4, NTN1, DGKG, SELENOI, SLAIN2, FKBP5, APOLD1, SLC23A2, FLT1, KCNN3, ABHD2, ZMAT3, PLEKHM3, ANKRD52, ATG7, KSR2, IGSF9B, NFYA, HEYL,
AAK1, SLC35D1, ADAT2, RUNX1T1, ANK1, DCX, PTGIS, BNC2, GK5, PGR, DUSP3, SLC8A2, IGF2BP1, STK35, HIPK2, ZDHHC9

Set: hsa-miR-4314
Link: http://www.targetscan.org/cgi-bin/targetscan/vert_70/targetscan.cgi?mirg=hsa-miR-4314
